Organism: Canis lupus familiaris
Source: miRDB v6.0
Method: targets predicted by MirTarget, scored from 50 to 100; a score above 80 is most likely real

Predicted targets, score 80 to 90 (34):
- ZBTB39 (zinc finger and BTB domain containing 39)
- PLEC (plectin)
- TMEM248 (transmembrane protein 248)
- IGSF23 (immunoglobulin superfamily member 23)
- RPTOR (regulatory associated protein of MTOR complex 1)
- RNF40 (ring finger protein 40)
- NEURL1 (neuralized E3 ubiquitin protein ligase 1)
- LOC100682937 (psoriasis susceptibility 1 candidate 2)
- UBE2U (ubiquitin conjugating enzyme E2 U)
- CRY2 (cryptochrome circadian regulator 2)
- STX5 (syntaxin 5)
- SLC36A1 (solute carrier family 36 member 1)
- PEX11B (peroxisomal biogenesis factor 11 beta)
- SH3PXD2A (SH3 and PX domains 2A)
- JAKMIP2 (janus kinase and microtubule interacting protein 2)
- CRB1 (crumbs cell polarity complex component 1)
- MLXIP (MLX interacting protein)
- KRIT1 (KRIT1 ankyrin repeat containing)
- DAG1 (dystroglycan 1)
- SOX5 (SRY-box transcription factor 5)
- VPS26A (VPS26, retromer complex component A)
- UEVLD (UEV and lactate/malate dehyrogenase domains)
- RABL3 (RAB, member of RAS oncogene family like 3)
- CHD9 (chromodomain helicase DNA binding protein 9)
- ACVRL1 (activin A receptor like type 1)
- RBM4B (RNA binding motif protein 4B)
- PHAF1 (phagosome assembly factor 1)
- SLC22A5 (solute carrier family 22 member 5)
- LRRC7 (leucine rich repeat containing 7)
- ARL2BP (ADP ribosylation factor like GTPase 2 binding protein)
- KRTAP13-2 (keratin associated protein 13-2)
- CACNA1C (calcium voltage-gated channel subunit alpha1 C)
- MTCL2 (microtubule crosslinking factor 2)
- SLC23A2 (solute carrier family 23 member 2)

Predicted targets, score 90 to 100 (12):
KIAA1328 LOC607286 MGAT5B LMLN ADIPOR2 GPR149 PLA2G2F DNAJC5G NFAM1 PHTF2 ZNF346 TENT5B

Transcript models since retired from RefSeq, score 80 or more (121):
- XM_003639203
- XM_005617524
- XM_005617565
- XM_005618655
- XM_005618657
- XM_005620582
- XM_005620583
- XM_005620584
- XM_005620929
- XM_005621511
- XM_005621512
- XM_005622862
- XM_005622863
- XM_005622864
- XM_005622865
- XM_005622866
- XM_005622867
- XM_005622868
- XM_005622870
- XM_005624768
- XM_005624930
- XM_005624931
- XM_005626172
- XM_005626290
- XM_005626291
- XM_005626292
- XM_005626293
- XM_005626294
- XM_005628051
- XM_005628053
- XM_005628054
- XM_005628055
- XM_005628056
- XM_005628057
- XM_005628058
- XM_005628059
- XM_005628060
- XM_005628061
- XM_005628064
- XM_005628065
- XM_005628066
- XM_005630995
- XM_005630996
- XM_005632318
- XM_005632319
- XM_005634670
- XM_005634671
- XM_005634672
- XM_005636030
- XM_005636031
- XM_005636032
- XM_005636033
- XM_005636034
- XM_005636755
- XM_005636802
- XM_005636803
- XM_005636804
- XM_005637371
- XM_005637689
- XM_005641050
- XM_005641278
- XM_005641279
- XM_005641505
- XM_014106830
- XM_014106831
- XM_014106957
- XM_014108292
- XM_014108297
- XM_014108298
- XM_014108301
- XM_014108357
- XM_014108359
- XM_014108360
- XM_014108361
- XM_014108365
- XM_014108912
- XM_014108913
- XM_014109050
- XM_014111657
- XM_014111659
- XM_014114131
- XM_014114901
- XM_014114902
- XM_014114904
- XM_014114905
- XM_014114906
- XM_014115056
- XM_014116731
- XM_014116732
- XM_014116839
- XM_014118606
- XM_014118938
- XM_014120247
- XM_014120248
- XM_014120249
- XM_014121000
- XM_014121001
- XM_014121069
- XM_014121070
- XM_014121072
- XM_014121142
- XM_014121143
- XM_014121144
- XM_014121145
- XM_014121146
- XM_014121993
- XM_014121994
- XM_533883
- XM_534796
- XM_536209
- XM_538011
- XM_539154
- XM_543764
- XM_547339
- XM_549138
- XM_844506
- XM_844558
- XM_846459
- XM_850280
- XM_855641
- XM_859994

microRNA: cfa-miR-485
